autosomal recessive intellectual developmental disorder 2
Xenopus laevis, Alliance of Genome Resources disease annotations

An autosomal recessive intellectual developmental disorder that has material basis in homozygous mutation in the gene encoding cereblon (CRBN) on chromosome 3p26.

Identifier: DOID:0081178
Synonyms: CRBN-related condition; INTELLECTUAL DISABILITY, AUTOSOMAL RECESSIVE 2; Mental Retardation, Autosomal Recessive 2; mental retardation, autosomal recessive 2A; MRT2; MRT2A
Parent terms: is a autosomal recessive intellectual developmental disorder
Evidence codes: IEA electronic annotation

Associated genes (2):
- crbn.L (cereblon L homeolog): implicated via orthology, IEA based on CRBN (Hsa)
- crbn.S (cereblon S homeolog): implicated via orthology, IEA based on CRBN (Hsa)
